# defecation (GO:0030421)

Organism: Caenorhabditis elegans
Source: WormEnrichr library GO Biological Process AutoRIF
Set type: genes linked to the term through PubMed papers that mention both

Genes (112):
aak-2, acs-2, acs-22, aex-1, aex-2, aex-3, aex-4, aex-5, aex-6, age-1, ahr-1, atp-2, cth-2, cyp-37A1, daf-16, daf-2, dlk-1, dpy-10, dpy-2, dpy-7, dsl-1, egl-19, egl-8, elo-2, elo-5,
erl-1, exp-1, F46C5.9, fasn-1, fat-7, flp-1, flp-13, flp-14, flp-22, flp-24, flp-7, flr-1, flr-4, folt-1, frh-1, ghi-1, glb-26, gln-3, goa-1, gon-14, gon-2, gpla-1, gtl-1, gtl-2, hog-1,
hsp-16.1, hsp-16.49, inx-16, isp-1, itr-1, K07C5.2, kin-1, kqt-3, lag-2, lat-1, lat-2, lgc-35, lgg-1, lin-12, lin-15B, mab-20, mdt-15, mev-1, mpst-1, myo-1, nhr-49, nhx-2, nlp-40, nlp-8, nuo-1,
osm-11, osm-7, pbo-1, pbo-4, pbo-5, pbo-6, pgp-5, pod-2, rab-3, rbf-1, rep-1, rho-1, rrf-3, shn-1, smp-1, smp-2, snf-11, snt-1, snt-2, tat-2, tax-6, trx-3, ubc-25, unc-103, unc-13,
unc-2, unc-22, unc-25, unc-3, unc-30, unc-43, unc-46, unc-47, unc-49, unc-54, unc-64, vha-6
